# sterol transport

Organism: Drosophila melanogaster
Source: Gene Ontology annotations
Aspect: biological process
Evidence codes: IBA biological aspect of ancestor; IEA electronic annotation; IGI genetic interaction; IMP mutant phenotype; ISS sequence or structural similarity

The directed movement of sterols into, out of or within a cell, or between cells, by means of some agent such as a transporter or pore. Sterols are steroids with one or more hydroxyl groups and a hydrocarbon side-chain in the molecule.

Genes annotated directly (12):
- Npc1b (Niemann-Pick type C-1b): involved in, IBA
- Osbp (Oxysterol binding protein): involved in, IEA
- Npc2c (Niemann-Pick type C-2c): involved in, IEA; IBA; ISS PMID:17804599
- Npc2a (Niemann-Pick type C-2a): involved in, IMP PMID:17804599; IEA; IBA
- Npc2e (Niemann-Pick type C-2e): involved in, IEA; IBA; ISS PMID:17804599
- Npc1a (Niemann-Pick type C-1a): involved in, IBA
- Npc2h (Niemann-Pick type C-2h): involved in, IEA; IBA; ISS PMID:17804599
- Npc2g (Niemann-Pick type C-2g): involved in, IEA; IBA; ISS PMID:17804599
- Npc2b (Niemann-Pick type C-2b): involved in, IGI with Npc2a PMID:17804599; IEA; IBA
- Npc2d (Niemann-Pick type C-2d): involved in, IEA; IBA; ISS PMID:17804599
- Apoltp (Apolipoprotein lipid transfer particle): involved in, IMP PMID:22844248
- Npc2f (Niemann-Pick type C-2f): involved in, IBA; ISS PMID:17804599

Further genes annotated to more specific terms (4):
CG11069 Start1 Arv1 GramD1B

Identifier: GO:0015918
Parent terms: is a lipid transport; is a organic hydroxy compound transport
Child terms with annotated genes: cholesterol transport (11); intracellular sterol transport (10)
